Kinase: EGFR (epidermal growth factor receptor)
Species: Homo sapiens
Database: KEA3, PTMsigDB library
Content: substrates from PTMsigDB

Substrates (38):
- EZR (ezrin)
- CCDC50 (coiled-coil domain containing 50)
- IKBKE (inhibitor of nuclear factor kappa B kinase subunit epsilon)
- KCNJ4 (potassium inwardly rectifying channel subfamily J member 4)
- SHC3 (SHC adaptor protein 3)
- KCND3 (potassium voltage-gated channel subfamily D member 3)
- GAB1 (GRB2 associated binding protein 1)
- SHC1 (SHC adaptor protein 1)
- LYN (LYN proto-oncogene, Src family tyrosine kinase)
- PTK2 (protein tyrosine kinase 2)
- PDP1 (pyruvate dehydrogenase phosphatase catalytic subunit 1)
- NIBAN2 (niban apoptosis regulator 2)
- ABCA1 (ATP binding cassette subfamily A member 1)
- PLCG1 (phospholipase C gamma 1)
- USP8 (ubiquitin specific peptidase 8)
- PCNA (proliferating cell nuclear antigen)
- KCNN1 (potassium calcium-activated channel subfamily N member 1)
- AGO2 (argonaute RISC catalytic component 2)
- RGS16 (regulator of G protein signaling 16)
- LRRK1 (leucine rich repeat kinase 1)
- CTNNB1 (catenin beta 1)
- PPP2CA (protein phosphatase 2 catalytic subunit alpha)
- BECN1 (beclin 1)
- CCDC88C (coiled-coil and HOOK domain protein 88C)
- VAV2 (vav guanine nucleotide exchange factor 2)
- HDAC6 (histone deacetylase 6)
- GSTP1 (glutathione S-transferase pi 1)
- PTPN1 (protein tyrosine phosphatase non-receptor type 1)
- PLD2 (phospholipase D2)
- EGFR (epidermal growth factor receptor)
- EPB41 (erythrocyte membrane protein band 4.1)
- PKM (pyruvate kinase M1/2)
- ATM (ATM serine/threonine kinase)
- GPRC5A (G protein-coupled receptor class C group 5 member A)
- TLR3 (toll like receptor 3)
- ASAP3 (ArfGAP with SH3 domain, ankyrin repeat and PH domain 3)
- SCD (stearoyl-CoA desaturase)
- ANXA1 (annexin A1)
